# RC3H1

Organism: Homo sapiens
Source: Harmonizome dataset Pathway Commons Protein-Protein Interactions
Set type: interacting protein
Association: protein-protein associations from low-throughput or high-throughput protein-protein interaction data
Measurement: association by data aggregation

ring finger and CCCH-type domains 1. This gene encodes a protein containing RING-type and C3H1-type zinc finger motifs. The encoded protein recognizes and binds to a constitutive decay element (CDE) in the 3' UTR of mRNAs, leading to mRNA deadenylation and degradation. Alternative splicing results in multiple transcript variants. [provided by RefSeq, Jul 2014] (NCBI Entrez Gene Database, 149041)

Genes (51):
CNOT10, HNRNPM, PDIA6, PCBP2, ILF2, SLC1A5, CNOT12, HSD17B4, ZCCHC3, SERBP1, WWOX, CNOT8, CNOT1, LARP1, AFG3L2, CNOT7, DDX21, DDX3X, IGF2BP2, VIM, CNOT11, PHB2, RACK1, UBC, YBX1,
P4HB, YBX3, IGF2BP3, ALDH7A1, GLA, CNOT3, PABPC1, PABPC4, PKM, UPF1, CDA, CNOT9, CNOT6L, CKB, IGF2BP1, STOML2, DHX30, CNOT2, ZC3H7B, RBMX, DDX1, MOV10, RC3H2, HNRNPC, PYCR2,
DDX6

Link: http://www.ncbi.nlm.nih.gov/gene/149041
